Organism: Homo sapiens
Source: Harmonizome dataset GeneRIF Biological Term Annotations
Set type: biological term
Association: gene-biological term associations from literature-supported statements describing functions of genes
Measurement: association by literature curation

Genes (15):
ACTB, AGPS, ANP32A, ATP2A1, ATP2A2, BAX, BRD2, CA2, CAPN3, CLDN2, FHL1, H2AX, MAP1LC3A, SHH, SUMO1

Set: immunoblot
